Microcephaly-congenital cataract-psoriasiform dermatitis syndrome ORPHA:488168
Homo sapiens, Enrichr library Orphanet Augmented 2021

Set type: genes associated with a disease
Resource: http://www.orphadata.org/

Genes (101):
- PSMD10 (proteasome 26S subunit, non-ATPase 10)
- MSMO1 (methylsterol monooxygenase 1)
- SC5D (sterol-C5-desaturase)
- PSAT1 (phosphoserine aminotransferase 1)
- MAPK6 (mitogen-activated protein kinase 6)
- SELENOI (selenoprotein I)
- SCD (stearoyl-CoA desaturase)
- EI24 (EI24 autophagy associated transmembrane protein)
- PGM3 (phosphoglucomutase 3)
- ARL1 (ARF like GTPase 1)
- BZW1 (basic leucine zipper and W2 domains 1)
- TMEM14A (transmembrane protein 14A)
- DUSP14 (dual specificity phosphatase 14)
- AK4 (adenylate kinase 4)
- PRDX3 (peroxiredoxin 3)
- PDIA6 (protein disulfide isomerase family A member 6)
- GNPNAT1 (glucosamine-phosphate N-acetyltransferase 1)
- GOT1 (glutamic-oxaloacetic transaminase 1)
- FDFT1 (farnesyl-diphosphate farnesyltransferase 1)
- POGLUT2 (protein O-glucosyltransferase 2)
- DHCR24 (24-dehydrocholesterol reductase)
- MMAB (metabolism of cobalamin associated B)
- TMED2 (transmembrane p24 trafficking protein 2)
- ARL6IP1 (ARL6 interacting reticulophagy regulator 1)
- FADS1 (fatty acid desaturase 1)
- ZDHHC9 (zDHHC palmitoyltransferase 9)
- LDLR (low density lipoprotein receptor)
- MTCH2 (mitochondrial carrier 2)
- SCOC (short coiled-coil protein)
- SMIM15 (small integral membrane protein 15)
- ADH5 (alcohol dehydrogenase 5 (class III), chi polypeptide)
- EBP (EBP cholestenol delta-isomerase)
- VDAC1 (voltage dependent anion channel 1)
- SQLE (squalene epoxidase)
- ERG28 (ergosterol biosynthesis 28 homolog)
- HMGCR (3-hydroxy-3-methylglutaryl-CoA reductase)
- ARF4 (ARF GTPase 4)
- OSTC (oligosaccharyltransferase complex non-catalytic subunit)
- NSDHL (NAD(P) dependent 3-beta-hydroxysteroid dehydrogenase NSDHL)
- CNIH1 (cornichon family member 1)
- CXADR (CXADR cell adhesion molecule)
- AJUBA (ajuba LIM protein)
- MRPL13 (mitochondrial ribosomal protein L13)
- ACAT2 (acetyl-CoA acetyltransferase 2)
- CLDN12 (claudin 12)
- DSTN (destrin, actin depolymerizing factor)
- SDC1 (syndecan 1)
- GCSH (glycine cleavage system protein H)
- HIGD1A (HIG1 hypoxia inducible domain family member 1A)
- TCTN3 (tectonic family member 3)
- GLO1 (glyoxalase I)
- PNPLA3 (patatin like domain 3, 1-acylglycerol-3-phosphate O-acyltransferase)
- RIDA (reactive intermediate imine deaminase A)
- TWF1 (twinfilin actin binding protein 1)
- TMEM41B (transmembrane protein 41B)
- IDI1 (isopentenyl-diphosphate delta isomerase 1)
- PRDX1 (peroxiredoxin 1)
- STARD4 (StAR related lipid transfer domain containing 4)
- HMGB3 (high mobility group box 3)
- HSPD1 (heat shock protein family D (Hsp60) member 1)
- YWHAQ (tyrosine 3-monooxygenase/tryptophan 5-monooxygenase activation protein theta)
- HACD3 (3-hydroxyacyl-CoA dehydratase 3)
- ELOVL6 (ELOVL fatty acid elongase 6)
- TLCD3A (TLC domain containing 3A)
- RDH11 (retinol dehydrogenase 11)
- TMED10 (transmembrane p24 trafficking protein 10)
- PSMD14 (proteasome 26S subunit, non-ATPase 14)
- KDELR2 (KDEL endoplasmic reticulum protein retention receptor 2)
- FAM3C (FAM3 metabolism regulating signaling molecule C)
- UGDH (UDP-glucose 6-dehydrogenase)
- CLTRN (collectrin, amino acid transport regulator)
- TRUB1 (TruB pseudouridine synthase family member 1)
- MTX2 (metaxin 2)
- HSD17B12 (hydroxysteroid 17-beta dehydrogenase 12)
- PRDX4 (peroxiredoxin 4)
- MORF4L2 (mortality factor 4 like 2)
- PCSK9 (proprotein convertase subtilisin/kexin type 9)
- TFG (trafficking from ER to golgi regulator)
- CANX (calnexin)
- NDFIP2 (Nedd4 family interacting protein 2)
- NIPSNAP1 (nipsnap homolog 1)
- MVK (mevalonate kinase)
- LRRC42 (leucine rich repeat containing 42)
- FDPS (farnesyl diphosphate synthase)
- CISD1 (CDGSH iron sulfur domain 1)
- GGH (gamma-glutamyl hydrolase)
- CYP51A1 (cytochrome P450 family 51 subfamily A member 1)
- STT3A (STT3 oligosaccharyltransferase complex catalytic subunit A)
- TMEM97 (transmembrane protein 97)
- DHCR7 (7-dehydrocholesterol reductase)
- PPIL1 (peptidylprolyl isomerase like 1)
- CYB5B (cytochrome b5 type B)
- ENOPH1 (enolase-phosphatase 1)
- SRP9 (signal recognition particle 9)
- HMGCS1 (3-hydroxy-3-methylglutaryl-CoA synthase 1)
- PANK1 (pantothenate kinase 1)
- IDH1 (isocitrate dehydrogenase (NADP(+)) 1)
- PSMB5 (proteasome 20S subunit beta 5)
- ACSL3 (acyl-CoA synthetase long chain family member 3)
- SLC25A17 (solute carrier family 25 member 17)
- SLC39A14 (solute carrier family 39 member 14)
